GATA1 (GATA binding protein 1)
Homo sapiens, ChEA3 tissue library, innate immunity

Content: genes co-expressed with the factor in samples of this tissue

Co-expressed genes (300):
KLF1, RP11-287J9.1, C1GALT1C1L, CTC-788C1.2, RP1-90J20.14, RP11-719K4.3, IGKV1OR2-118, RP11-511P7.4, HDC, PNMT, CTA-85E5.7, PRSS57, RP11-589F4.2, NTF6B, TMPOP1, TRBV16, RPL17P40, ZACNP1, AC100821.1, RPL12P46, AC079767.3, PPA1, ATP5MGP5, CMTM5, HBG2,
RP11-330M2.3, RP11-163O19.11, NDUFB4P3, ANAPC10P1, SMIM24, SUMO2P12, AC073264.6, ANK1, OR5BC1P, HBD, RAD1P1, TEX13B, KCNH2, RHAG, RPL31P47, ITGA2B, EPGN, AC004159.1, RPL23AP72, TFR2, RP11-342L8.2, PAN3, ANKRD10, RP13-26D14.2, AK3P2,
RP5-891H21.1, OR2AL1P, TSPYL6, TPMTP4, SH3KBP1, RP11-115A14.1, SOX5P1, AC006335.2, RP11-29B11.5, AC090286.2, POPDC3, HBQ1, AC005237.2, NUTF2P4, PIP4K2A, YRDCP1, CTC-287O8.1, RP11-1394O16.1, ATP23, FOXP1, PRMT1P1, OR10N1P, RP11-182I10.2, ING3, RPL21P123,
SPTA1, H3P6, MRPL57P3, TPMTP2, MTND3P7, RP11-232D9.2, RP11-432M8.13, MTND1P24, KLF6, CNOT9, HMGN1P12, PPIAP2, ARIH2, CCNDBP1, CENPU, IGHV7-34-1, HBBP1, SYNGR2, AC108059.2, PSMB9, RP11-558F24.2, MTCO1P19, OSTF1, C1orf56, PSME1,
HBG1, EPOR, VMO1, RP11-678B3.1, MYL12B, ZPBP, TMSB4X, GCAT, LXN, CPA3, SIRAL2, SRI, ARL4A, GNG8, XXBAC-BPGBPG34I8.2, NOL4L, PRR13P2, CXCL13, PGAM4P2, IGLV3-13, RP11-345J4.5, CA1, ASMTL, CYCSP29, H2AZ1,
RP3-365I19.2, H3-3B, NDUFV2, RP11-44N21.2, CDC42SE2, CTB-51E13.1, RPA2, ZNG1E, NLRP2B, ECH1, DUT, PAIP2, H4C3, CDC42, RP11-201O14.2, RP11-491H9.4, POGLUT1, RP11-27M5.1, CHP1, AP000362.1, YBX1P3, HMGB1P5, SLC39A3, RP11-101B14.1, PSMC1P1,
TVP23A, RP11-730A19.7, ALAS2, PDCL3P5, SLC44A1, RNASE3, RP1-125I3.4, SRP14, CNBP, SLC25A37, CTD-2228K2.2, AC092578.1, INSR, HTATIP2, CBX6, SUMO2, RP11-217O12.1, TNNT2, PDCD6, RP11-420K14.2, TSTD1, HPRT1, CTD-2045M21.1, RP4-700A9.1, HMGN2P34,
BCL11A, RP1-53C18.3, NDUFA12, SNRPG, GPC5, MPC2, CTC-507E2.2, EPB42, ZNF887P, ANAPC16, PYURF, NUDT16L1, BNIP3P15, ARPC2, CTC-559E9.2, VDAC2, RP11-632K20.8, BACC1, TUBAL3, AHSP, PAFAH1B2, HDDC3, RP11-572P18.1, COPS3, RPL36AP33,
ATP5F1B, TMEM179B, PSMB1, BCL2L11, CTD-2576D5.2, HBB, ITIH1, AC069213.4, CEP135, ZMYND19P1, CYTIP, RPL21P38, TOB1, CAPZA1, TES, NCCRP1, FIBP, HBM, SPMIP9, RP11-97N10.1, SSU72L1, EAPP, RNASEH2B, TBCB, OR6J1,
TLK1, AC005477.1, CRLF2, RP11-432M8.9, HIGD1AP16, S100A12, PMPCB, RP11-123C21.2, TMEM150C, NANOGP6, NT5C, KRT8P33, GYPB, COX6B1P3, OR51B5, HEMGN, MTPAP, UBE2B, MAT2B, GTF3A, CCR7, ZFAND5, UBXN10, RP11-480I12.2, CD34,
IGLVV-66, HINT1, SSU72L3, HBA2, ETNK1, YDJC, PRAMEF2, PSME2, RP3-425P12.4, RP11-63K6.1, ZBTB16, AC009963.4, AF238380.8, GSTP1, CRYGGP, PTEN, FRG1FP, ITM2BP1, ACTB, RP11-268I9.1, ID2, RP11-337A23.5, NDUFB1P1, GLIPR2, GEMIN2P2,
APOBEC3C, PIGC, RP11-296O14.2, ORMDL1, CYC1, GLOD5, THYN1, CH17-132F21.4, SMIM1, MFF, SSU72P6, ISCA2, PPP3CA, DHPS, RP11-159H10.4, CNPY2, SSU72L4, STK16, EIF2B1, CTC-398G3.1, TSEN15, SSU72L5, STAG3L3, PSMA1, SNRPC
